Organism: Mus musculus
Source: Enrichr library MGI Mammalian Phenotype Level 4 2024
Set type: genes associated with a phenotype
Resource: http://www.informatics.jax.org/

Genes (31):
Pax2 Pou3f4 Fas Tmprss3 Hgf Mcoln3 Gjb6 Fzd4 S1pr2 Tmc1 Pou1f1 Kcnj10 Kit Espn Ednrb Marveld2 Tyrp1 Slc26a4 Slc4a7 Myo15a Cldn11 Tbx1 Scarb2 Mitf Kcne1
Apoe Cdh23 Ap3d1 Kcnq1 Col4a3 Slc12a2

Gene set: Abnormal Stria Vascularis Morphology MP:0000048
